Disease: lipoid nephrosis
Species: Homo sapiens
Database: Rat Genome Database disease ontology annotations
Description: A kidney disease with no or minimal histological glomerular changes on light microscopy and with no immune deposits. It is characterized by lipid accumulation in the epithelial cells of KIDNEY TUBULES and in the URINE. Patients usually show NEPHROTIC SYNDROME indicating the presence of PROTEINURIA with accompanying EDEMA.
Identifier: DOID:10966
Synonyms: Glomerulopathies, Minimal Change; Idiopathic Minimal Change Nephrotic Syndrome; Lipoid Nephroses; Minimal Change Disease; Minimal Change Diseases; Minimal Change Glomerulonephritides
Parent terms: is a nephrotic syndrome; is a nephrosis; is a glomerulonephritis
Evidence codes: EXP inferred from experiment; IAGP association of genotype and phenotype; IEP expression pattern; ISO sequence orthology

Genes annotated directly (7):
- IL13 (interleukin 13): ISO PMID:17429054
- IL17A (interleukin 17A): ISO PMID:22772331
- LGALS1 (galectin 1): ISO PMID:19079321
- CDKN1A (cyclin dependent kinase inhibitor 1A): treatment, ISO PMID:24119646
- STAT6 (signal transducer and activator of transcription 6): IAGP PMID:19011907 | severity, IAGP PMID:12900808
- NR3C1 (nuclear receptor subfamily 3 group C member 1): disease progression, IEP PMID:17890747
- NPHS1 (NPHS1 adhesion molecule, nephrin): EXP from CTD PMID:18256598

Shown not to apply (1):
- STAT6 : no association, IAGP PMID:15687724
